GO term: adenine deaminase activity
Species: Saccharomyces cerevisiae S288C
Database: Gene Ontology annotations
Description: Catalysis of the reaction: adenine + H+ + H2O = hypoxanthine + NH4+.
Identifier: GO:0000034
Parent terms: is a hydrolase activity, acting on carbon-nitrogen (but not peptide) bonds, in cyclic amidines; is a deaminase activity
Aspect: molecular function
Evidence codes: IBA biological aspect of ancestor; IDA direct assay; IEA electronic annotation; IGI genetic interaction; IMP mutant phenotype; RCA reviewed computational analysis

Genes annotated directly (1):
- AAH1 (adenine deaminase): enables, IGI PMID:14643670; IDA PMID:1577682; IMP PMID:1577682; IEA; 2 more
